# Cystathioninemia

Organism: Homo sapiens
Source: Human Phenotype Ontology gene annotations

The concentration of cystathionine in the blood circulation is above the upper limit of normal.

Genes with this phenotype in their diseases (5):
- CTH (cystathionine gamma-lyase): Cystathioninuria (ORPHA:212, frequent)
- LMBRD1 (LMBR1 domain containing 1): methylmalonic aciduria and homocystinuria type cblF (OMIM:277380)
- MMACHC (metabolism of cobalamin associated C): methylmalonic aciduria and homocystinuria type cblC (OMIM:277400)
- MTHFR (methylenetetrahydrofolate reductase): Homocystinuria due to methylene tetrahydrofolate reductase deficiency (ORPHA:395, very frequent)
- PRDX1 (peroxiredoxin 1): methylmalonic aciduria and homocystinuria type cblC (OMIM:277400)

Identifier: HP:0003286
Synonyms: Elevated cystathionine concentration; Elevated cystathionine level; Elevated cystathionine level in blood; High blood cystathionine levels; Increased cystathionine concentration; Increased cystathionine level
Parent terms: is a Abnormal circulating proteinogenic amino acid derivative concentration
